Organism: Homo sapiens
Source: Harmonizome dataset HMDB Metabolites of Enzymes
Set type: metabolite
Association: protein-metabolite associations by manual literature curation
Measurement: association by literature curation

Genes (34):
- LIPF (lipase F, gastric type)
- APOA5 (apolipoprotein A5)
- CES1 (carboxylesterase 1)
- PNPLA4 (patatin like domain 4, phospholipase and triacylglycerol lipase)
- PNLIPRP1 (pancreatic lipase related protein 1)
- CPT1B (carnitine palmitoyltransferase 1B)
- MOGAT1 (monoacylglycerol O-acyltransferase 1)
- LIPC (lipase C, hepatic type)
- PNLIPRP2 (pancreatic lipase related protein 2 (gene/pseudogene))
- APOB (apolipoprotein B)
- PNPLA3 (patatin like domain 3, 1-acylglycerol-3-phosphate O-acyltransferase)
- CPT1A (carnitine palmitoyltransferase 1A)
- APOC3 (apolipoprotein C3)
- SLC27A1 (solute carrier family 27 member 1)
- MTTP (microsomal triglyceride transfer protein)
- CD36 (CD36 molecule (CD36 blood group))
- MOGAT3 (monoacylglycerol O-acyltransferase 3)
- CETP (cholesteryl ester transfer protein)
- APOA1 (apolipoprotein A1)
- LIPA (lipase A, lysosomal acid type)
- DGAT2 (diacylglycerol O-acyltransferase 2)
- APOA4 (apolipoprotein A4)
- LIPE (lipase E, hormone sensitive type)
- LIPG (lipase G, endothelial type)
- MGLL (monoglyceride lipase)
- APOE (apolipoprotein E)
- DGAT1 (diacylglycerol O-acyltransferase 1)
- MOGAT2 (monoacylglycerol O-acyltransferase 2)
- P4HB (prolyl 4-hydroxylase subunit beta)
- CEL (carboxyl ester lipase)
- CPT2 (carnitine palmitoyltransferase 2)
- LPL (lipoprotein lipase)
- PLB1 (phospholipase B1)
- PNLIP (pancreatic lipase)

Gene list: TG(20:3n6/16:1(9Z)/20:3n6)
Link: http://www.hmdb.ca/metabolites/HMDB53749
